Gene list: Vitamin K Metabolism
Species: Homo sapiens
Database: Enrichr library Elsevier Pathway Collection
Set type: genes taking part in a curated pathway
Resource: http://www.transgene.ru/disease-pathways/

Genes (16):
F9 PROS1 MGP GAS6 F10 F3 PROZ PROC GGCX BGLAP F7 PRRG4 F2 PRRG1 PRRG2 PRRG3
